Organism: Homo sapiens
Source: Enrichr library Rummagene signatures
Set type: gene sets mined from supplementary tables of open-access papers
Resource: https://rummagene.com/

Labelled up (91):
- ADAMTSL3 (ADAMTS like 3)
- ADARB2 (adenosine deaminase RNA specific B2 (inactive))
- ADORA2A (adenosine A2a receptor)
- AKR1D1 (aldo-keto reductase family 1 member D1)
- ANGPTL4 (angiopoietin like 4)
- ANXA13 (annexin A13)
- ARMC3 (armadillo repeat containing 3)
- C1QTNF12 (C1q and TNF related 12)
- C1S (complement C1s)
- CAPSL (calcyphosine like)
- CDH13 (cadherin 13)
- CDHR3 (cadherin related family member 3)
- CFAP65 (cilia and flagella associated protein 65)
- CHAT (choline O-acetyltransferase)
- CLBA1 (clathrin binding box of aftiphilin containing 1)
- CNGB1 (cyclic nucleotide gated channel subunit beta 1)
- COLEC11 (collectin subfamily member 11)
- CPA6 (carboxypeptidase A6)
- CUEDC1 (CUE domain containing 1)
- CX3CL1 (C-X3-C motif chemokine ligand 1)
- CYP17A1 (cytochrome P450 family 17 subfamily A member 1)
- DAW1 (dynein assembly factor with WD repeats 1)
- DNAH5 (dynein axonemal heavy chain 5)
- DOCK3 (dedicator of cytokinesis 3)
- DRAXIN (dorsal inhibitory axon guidance protein)
- DRD5 (dopamine receptor D5)
- EGR1 (early growth response 1)
- EN1 (engrailed homeobox 1)
- FBXW4 (F-box and WD repeat domain containing 4)
- FGF8 (fibroblast growth factor 8)
- FYB2 (FYN binding protein 2)
- GAD2 (glutamate decarboxylase 2)
- GHRH (growth hormone releasing hormone)
- GRM1 (glutamate metabotropic receptor 1)
- HAL (histidine ammonia-lyase)
- HOXA3 (homeobox A3)
- HOXD3 (homeobox D3)
- HSD17B2 (hydroxysteroid 17-beta dehydrogenase 2)
- IFITM2 (interferon induced transmembrane protein 2)
- IFITM3 (interferon induced transmembrane protein 3)
- IL13RA2 (interleukin 13 receptor subunit alpha 2)
- IRF1 (interferon regulatory factor 1)
- KCNIP1 (potassium voltage-gated channel interacting protein 1)
- KIAA0040 (KIAA0040)
- LAMTOR1 (late endosomal/lysosomal adaptor, MAPK and MTOR activator 1)
- LGALS2 (galectin 2)
- LRFN2 (leucine rich repeat and fibronectin type III domain containing 2)
- LY86 (lymphocyte antigen 86)
- MARVELD3 (MARVEL domain containing 3)
- MGP (matrix Gla protein)
- MSS51 (MSS51 mitochondrial translational activator)
- MUC6 (mucin 6, oligomeric mucus/gel-forming (gene/pseudogene))
- MYH7 (myosin heavy chain 7)
- NAALAD2 (N-acetylated alpha-linked acidic dipeptidase 2)
- NEK10 (NIMA related kinase 10)
- NGEF (neuronal guanine nucleotide exchange factor)
- NIPAL1 (NIPA like domain containing 1)
- NKX2-5 (NK2 homeobox 5)
- NOG (noggin)
- NR3C1 (nuclear receptor subfamily 3 group C member 1)
- NYX (nyctalopin)
- P2RY4 (pyrimidinergic receptor P2Y4)
- PAX1 (paired box 1)
- PERM1 (PPARGC1 and ESRR induced regulator, muscle 1)
- PIK3R6 (phosphoinositide-3-kinase regulatory subunit 6)
- PLEKHN1 (pleckstrin homology domain containing N1)
- PROCA1 (protein interacting with cyclin A1)
- PSTPIP2 (proline-serine-threonine phosphatase interacting protein 2)
- PTPN6 (protein tyrosine phosphatase non-receptor type 6)
- RANBP3L (RAN binding protein 3 like)
- REEP6 (receptor accessory protein 6)
- RFX4 (regulatory factor X4)
- RHOV (ras homolog family member V)
- RIPPLY2 (ripply transcriptional repressor 2)
- RIPPLY3 (ripply transcriptional repressor 3)
- RNF213 (ring finger protein 213)
- SLC1A6 (solute carrier family 1 member 6)
- SLC30A10 (solute carrier family 30 member 10)
- SLC6A11 (solute carrier family 6 member 11)
- SPINK5 (serine peptidase inhibitor Kazal type 5)
- STAP1 (signal transducing adaptor family member 1)
- SUSD3 (sushi domain containing 3)
- TAL2 (TAL bHLH transcription factor 2)
- TFCP2L1 (transcription factor CP2 like 1)
- TGM2 (transglutaminase 2)
- TPBGL (trophoblast glycoprotein like)
- TUBB6 (tubulin beta 6 class V)
- UBXN11 (UBX domain protein 11)
- UNC93A (unc-93 homolog A)
- VGLL2 (vestigial like family member 2)
- XK (X-linked Kx blood group antigen, Kell and VPS13A binding protein)

Set: PMC5728719-elife-28415-fig2-data1.xlsx-13 Trailer V 15 Trailer DE up-Name
Study: PMC5728719
